# hsa-miR-483-3p

Organism: Homo sapiens
Source: ENCORI (starBase), predicted sites supported by Argonaute CLIP-seq

Targets (1281):
CCDC186, CYTH3, SLC7A14, SPINT1, BLTP2, DHCR24, TMBIM6, AP1S2, FGFR1, POLR3H, NSD1, TMEM183A, CPLX2, ATXN7L1, CECR2, TMPPE, ALKBH5, FZD6, POLR2M, PDGFB, CTDSPL, KIF1A, WDR1, CIPC, EXOC8,
VANGL2, PSAT1, ZNF346, YKT6, PFN2, ANKRD13A, WBP4, ORMDL1, RBM47, EREG, MAP1LC3B2, EIF5B, TRIO, SUN2, TIA1, MVD, SFN, RERE, P3H2, DMTN, METTL3, ACTR1A, FRAT2, TMEM248, ULK1,
TEF, EI24, CLCN7, YES1, FAM117B, PIK3C2B, SON, CX3CL1, SLC30A3, LARP4B, THY1, TAF1, AJUBA, CACUL1, FNIP1, PLEKHA2, HMGB1, CAMKV, IRGQ, TMEM209, UBE2Z, INSR, PPP1R15B, AQP4, RAB9B,
ZBTB5, ZFP36, IBA57, GALNT17, NFIX, PDXK, STIL, SCAF11, EHD1, XIAP, SDC4, CTDSP2, HELLS, RNF125, DST, MRPS25, STX6, MAP1LC3B, HNRNPA0, XRCC2, HDAC4, CTSB, NRSN2, TTN, PTS,
AC087289.3, C8orf33, ERBB4, TGIF2, GOLGA7, TMEM43, LIMS2, ERLIN1, DIAPH1, RPS19, TEAD3, MMD, PELI1, HOMER1, APP, TAF8, PRKAR1A, TACC1, PPFIBP1, HIPK2, FEM1A, ZNF419, THAP5, BBC3, ZNF212,
SCAF4, MKI67, ZNF410, TMEM259, ARFGEF3, CD70, SLC6A9, GSK3A, XPO1, TLCD3A, CYP4V2, TBC1D13, POLR1D, PPM1L, STK38L, STRN4, SLC17A7, SLC30A7, PTPRD, PPP2R5A, CDC42BPA, TRIM25, ZNF148, SPTLC1, ARL6IP5,
HIC2, LYPD1, AAK1, FOXG1, FOXO3, ZCCHC24, DCAKD, TRIB1, CALML4, MYO1E, GIGYF1, TIRAP, FGF9, CDCA4, GNPDA1, FKBP5, NFIC, TMEM178B, UBE2G1, ZNF740, SFXN3, MCM10, KPNB1, KIF1B, OXSR1,
HNRNPAB, SF3B5, TGOLN2, SYNJ2BP, RPE, FYRD1, SUOX, ERGIC2, ZNF595, RALA, PDRG1, MRPL38, ACVR1B, ATP6V1B2, PDP2, PPP1R3C, GDNF, C6orf89, OPA3, SRF, BTRC, ZBTB39, TMEM106C, CDC6, SNRNP48,
AC000120.3, USP46, KLHL15, SMARCB1, SULF2, IER5, DENND6A, MSI1, AGPAT3, CCBE1, SERP1, MIMS1, SEPTIN9, FLNC, AC048338.2, SIAH2, SOX9, CANX, SMU1, FN1, PLEKHG1, RBMXL1, SLC2A1, ID3, FGFBP3,
SDE2, LTBP4, MAGT1, RSL24D1, TANC1, ANKRD52, PALM2AKAP2, CDK6, SUCO, SDHAF2, SLC17A5, EIF2AK2, NAGA, TMEM184B, MKRN1, PTPRS, PRKAA1, EIF4H, DNAJA4, JAKMIP2, CBFB, SLC9A6, STAT5B, QTMAN, TRIM56,
API5, ADARB1, NDRG4, TPCN1, NBPF15, MDM2, LRRC1, HNRNPH2, ATRX, TRAPPC10, SNRPD3, CREBRF, MADD, JPH1, ZNF714, ALDH7A1, RBM5, SYNM, BCL10, AGPS, INSIG2, VPS26B, MARK1, TTC39A, KIRREL1,
AC013489.1, IPO8, GHITM, RAB5C, GTF3C2, UBFD1, NRAS, FAM110C, DDX6, NTPCR, CAMK2G, DGCR2, ETNK2, RIOK3, SYVN1, TTC5, ATP6V1G1, LMLN, NIPA1, SPRY4, ENAH, ARFRP1, FAM219A, AC026954.2, AC015813.2,
CRY2, GATD3, GFER, FNDC3B, AC099811.2, ZNF587, TEAD1, PIGQ, RCAN2, HIF1AN, TUBB3, GAN, POLR2D, MAPK8IP2, NFE2L1, PAGR1, VPS37D, ACVR2B, DFFA, TULP4, MED24, ZDHHC21, PPP1R12B, CDT1, INO80E,
LBR, MMADHC, MDM4, PATL1, LIMD1, MICALL1, ANKLE2, ICMT, SIKE1, IQSEC2, CAVIN1, ZC3HAV1, SMG5, FBRS, SCD, TATDN2, AGO1, SURF4, CLDN7, NRARP, CPSF4, BET1L, INTS2, TBC1D5, CD55,
TIMM21, AGPAT5, IRF2, SSR1, SLC6A6, TACC2, PNPO, TIMM13, DNAJA2, TRMT2B, ATOSA, PFKM, ERCC3, ZNF267, CHKA, VAPB, SLC35E3, SMIM12, IFNGR1, KPNA6, TENT5C, BDKRB2, SAMD5, UBE2R2, RAPGEF1,
CMTM4, VMA21, SLC1A2, RBM33, SMCR8, U2AF2, SGMS2, WWC2, SLC11A2, AMFR, DPY19L1, LATS1, HNRNPU, UBXN7, NOTCH3, ARF3, CDC25A, GTPBP1, SMC1A, ZNF468, UBE3C, EAF1, ZNFX1, ACOX1, FKBP9,
MFN1, ATRN, TVP23C, GNAS, PRR15, CD63, TMEM200B, CREBZF, GNPTAB, UTP25, TBX3, CEP44, IPO9, CELF1, LTBP3, PHF8, TNPO2, ADCY6, SLC7A1, CLDN1, DUSP6, SUN1, MTSS2, RNF4, GRB2,
MIGA1, CANT1, SLC29A2, YTHDC1, UBAC2, NOM1, GRAMD4, COLGALT1, RHBDD1, PLXNB2, ZNF202, SFXN1, IFI16, PITPNB, KCTD10, MPZL3, UBE2W, ZNF780A, IQCE, MAPK8, KIAA0930, ZNF121, IGF2BP1, MPDU1, RC3H1,
ACSL3, RNF213, DDX17, CYB561A3, ANGEL2, THUMPD1, MOB1A, DMAC1, UTP20, FLT4, GLE1, ADRB1, MAFG, SLC4A10, ERLIN2, TTBK2, MIER2, GNB4, LRRC8A, LARP1, RHOA, PLEKHA1, WDR72, PLCXD1, ARRDC3,
PURB, STC2, ADGRE5, ITPR1, ZER1, PI4KB, WNK1, DLC1, PIP5K1A, SMARCD1, MAP9, SSH1, ADAP1, SLC25A44, NR2C2, ZNF460, ARID3B, SETX, ATP7B, SCD5, TNFRSF10B, CDH1, TGFBR2, ZNF362, PLXNA3,
ADI1, RNF144B, CYTH1, SLC26A2, ZFYVE21, DOCK3, SLC2A6, CALD1, LUZP1, ARPC5, GANAB, CYP27C1, PIM3, RALGPS2, GPRIN3, MAPKAPK2, FN3KRP, C4orf46, RRP1B, PEAK1, NANP, BCL2L13, HEG1, APLN, PXDN,
NOAZFP, SP1, MARCHF6, DCAF16, DCXR, ATXN7, UBE2G2, FAM168B, ASXL2, PER1, ZNF146, EDA, GRINA, MGLL, ACTB, RHBDF2, RPTOR, RANBP10, ADISSP, FDX1, EXOC5, IL6ST, CLNS1A, BHLHE40, TMEM170A,
CPEB2, PRRG4, BRCC3, H3-3B, PPP2R1B, GATAD2B, PI4K2A, GM2A, ZNF268, CLOCK, PID1, WDR82, ADCY1, NFIB, SLC16A3, ELOC, AC048338.1, STOM, TOP3A, CARHSP1, TLE1, WLS, CAMSAP1, TMEM234, SLC1A3,
CTIF, PDCD6IP, TMEM184C, CNOT6, GSR, RPS6KC1, USP9X, RAB3IP, KDELR2, ABCD3, RNF185, MESD, FAM76B, MYO10, ARID3A, ILRUN, ZDHHC5, CBLB, GDAP1, LETM1, HDLBP, RBM12B, APOLD1, ZBTB4, SV2A,
NF2, AMBP, RPIA, GOLM2, ZFYVE9, AFF1, CDC42EP1, KCTD16, SMAD9, CDK2AP2, KCNC1, VOPP1, ATP5IF1, ZNF320, CTNNB1, PIK3R3, TMEM9, KRIT1, VASH2, CD46, AC092143.1, CLCC1, GNS, NT5E, XYLB,
YPEL2, ARNT, SNTB2, CNOT6L, RFLNB, NKIRAS2, PDGFRB, B3GALT6, VCL, EHF, MTURN, ATP6V1A, CAPRIN1, AC107871.1, MSN, ESYT2, SEZ6, RAD23A, MRPS16, VMP1, ETV3, NAA15, ETS1, ATP6AP1, EEF1B2,
DHX57, KMT2A, PBX3, NFATC4, RAB5B, P3H1, TMEM41B, PYGB, TMED4, IREB2, SETD5, HPCAL1, SH3PXD2A, HIPK3, NUDT16, SLC6A8, METTL16, KLHL42, AP2M1, EXOSC2, ATG9A, MS4A1, RTL6, RAB40B, NR6A1,
LTAP1, ANK2, TAMALIN, ZYG11B, POMK, CLEC16A, SUCLG2, KIF3B, CRKL, IST1, DIABLO, SUV39H1, NUBPL, DAG1, AP000356.5, GGA3, JRK, MGME1, AL358472.7, GNA12, GPRC5A, ZMYM3, SREK1IP1, FANCD2, MAPRE1,
ATP6V0A2, NQO1, KCTD2, UBA6, ZNF738, SFT2D2, ESRP1, CNEP1R1, ZMAT3, STK38, ZNF264, TMEM33, OTUD7B, GNAI3, CENPX, MYADM, ITM2C, DCAF6, SHE, MYH9, KPNA4, CERS6, VPS26A, TNRC6B, SDHD,
EPHA4, PTTG1IP, TNS1, ZFYVE1, CCNJL, RAD1, FAM13A, EEIG2, PYGO2, SERTAD2, LCLAT1, AC022384.1, CLASP1, PLOD1, KITLG, STAT3, PLEKHN1, UBXN2B, NHP2, YAP1, DDX21, SYP, TENT4A, HGSNAT, GPR107,
SPOCK2, SAFB2, FOSB, SLC20A2, PTGES, IGSF11, HNRNPUL2, NAB1, QKI, SSR3, TTL, TBC1D16, PUDP, KLHL12, E2F3, EIF2S3, FRS2, TSPYL1, YWHAB, NAA60, CSDE1, PFKP, SRPRA, NUTF2, CDS2,
EP400, SSBP3, FKTN, SMS, CARD8, TMT1A, SH2B3, GABRB3, SEPHS2, CHID1, CAMKK2, ADAM19, ZNF326, SAT1, ZNF445, DIXDC1, SEMA4D, PIK3CD, RCBTB1, HSPA9, SORT1, FBXO45, ZBTB7B, RAB21, GREM1,
SRSF1, FOS, GGA2, TNFAIP2, NEURL4, SCRN1, UBE2M, R3HDM2, RDX, NT5DC3, TWSG1, PHF20, CHAC1, SNAP23, CRTC3, WDR6, ADM2, MRPL19, LIFR, CDKN2A, TRAPPC12, BAHD1, PNKD, MYO1C, CHD2,
FOXJ3, ZC3H7B, SUPT6H, CPS1, RPL32, EMC1, NUP43, CSNK1E, FSTL1, TET3, XKR7, PAPOLA, PEX26, ZC3H10, BASP1, ZHX3, PLPPR4, XPNPEP3, NXF1, APOOL, ARK2N, PM20D2, EMP1, LARP4, TBC1D12,
LRRC47, GCN1, UNC45B, COPA, MAL2, AHCTF1, CLCN3, NFKBIA, PDPK1, PEF1, PALD1, PAK2, SCAMP4, TSC22D4, PPP4R1, ADGRL1, STAM2, ZFP36L2, POLR2C, NFE2L2, MTMR1, RBAK, ZFYVE26, WDR26, ATAD3B,
ADIPOR2, HOMER2, MRFAP1, SLC41A1, NEURL1, SERPINB9, MCFD2, OGT, GART, CORO1C, GFM1, EYA3, RMI2, USP31, SPTLC2, PIP5K1C, MAP1B, RMND5A, ZNF862, HACD3, NUAK1, IFNAR1, TXNRD1, ANKS6, DHCR7,
PAICS, DCAF8, ZBTB37, UBA52, AP3M2, TOX4, NFATC2IP, ZBTB47, CDC42, TPT1, SMARCD2, NAA50, CD302, AC005520.1, FBXW2, NTN1, TPD52, RABL2B, HMGN4, PGRMC2, PHF21A, ACSL4, FLCN, CTNNBIP1, ZBED4,
RGP1, CNTNAP1, NRIP1, COG3, RGS5, SLC9B2, VAMP2, BCL2L2-PABPN1, NAPB, GATAD1, H2AZ2, PRXL2A, TCTN3, SERPINE1, MAPK1IP1L, DDI2, ACTR3B, ASCC3, PTPN14, AP1G1, NR5A2, SFMBT2, ATP11A, ARHGDIA, DHX8,
SECISBP2L, GNL3L, EPB41, CARNS1, CDYL, MMS22L, N4BP2L1, APH1A, AHR, ZNF28, TBC1D20, SRRM2, HIVEP2, LYRM7, ZNF770, DHX33, FAR1, SLCO1A2, MARCKS, SERINC1, RPL23A, ADAM9, DCP2, IQSEC1, AC132217.2,
AC004223.3, NAV2, RHOU, ZNF780B, BRD9, B4GALT5, CPNE3, HDAC7, SESN2, AQP3, EOGT, ERGIC1, DISC1, AGTRAP, TMTC2, VHL, NOLC1, ATP2C1, PRTG, RTN3, TMED1, GNG4, AMER2, GNB1, KMT2D,
IGF2, PLEKHB2, MAX, DDIT4, ARHGAP1, CHP1, TM2D3, SH3BP2, COX18, TGFBR1, CAPZA2, RGMA, AC009779.3, SHC1, PCDH1, TAOK3, RAB35, VPS41, ARIH1, TSPAN14, ZBTB26, STAT6, HDAC3, NOVA1, CTSD,
BCL7A, CHST10, PKDCC, MTPAP, DEMA1, PANK3, PRMT2IP, KLHL28, EPHA2, ZNF697, SMARCC1, RELL1, TRAPPC3, BAZ2A, EIF4EBP1, SV2B, ZSWIM8, C1orf21, RDH10, STARD7, USP7, PITPNA, TPI1, IER3IP1, GOPC,
WDR44, SLC7A2, DET1, CCDC50, ANKFY1, CBX2, CAMSAP2, FAM219B, SRSF2, YIPF6, KIF3A, TMUB1, OSBP, RPL23, PROCR, CREBL2, MBOAT2, EMILIN2, IPO5, SFXN5, GDI1, HEATR5B, HS2ST1, DTX3L, INO80,
NUDT19, CEMIP2, CSTF2T, TRAPPC2, TMED10, CCDC47, ZNF589, UNC5B, SUSD6, CBL, SLC39A1, SLC9D1, BPNT2, NADK, RAB6B, RRM2B, CALM1, PEAR1, TMED8, SEC23A, MSMO1, KRT80, CCL22, FBXL19, CTNNA2,
TRIM11, TOMM70, ANXA5, DCTN3, HEPACAM, MALL, LCOR, SAPCD2, EGR1, HOXA10, SLC7A6OS, MECP2, NECTIN2, JPH2, SENP5, GJB1, BRD4, ZNF652, KANK2, ZNF76, FURIN, SOAT1, MTREX, ZNF331, LIPH,
GTPBP10, ITSN2, SPEN, SFXN4, PHF3, INPP5B, GTF2E1, PPP6R1, RBM8A, AFF4, DBNL, USP22, LNX2, GRHL2, TSPAN33, CGN, SHMT2, ADAR, MTA2, ENO2, FEM1B, DPP7, SCFD1, ITPK1, SAMD11,
AC068946.2, MTG1, ZNF768, CNN2, EXT2, ZNF436, FOXK1, TINAGL1, RREB1, CDH5, WDR76, SELENOT, AIF1L, TPPP, SHC3, CFAP263, AGT, DEPDC5, BEND3, SPIN1, FOSL2, OGA, SRD5A1, SLC1A4, C6orf132,
UBE2J2, PEX19, RNF216, LPIN3, MLLT6, ARHGEF9, UNK, IQGAP1, MAP4K4, FGF12, PABPN1, RFFL, NACC1, GJC1, MORF4L2, EIF1AD, UGCG, TOR2A, INPP5F, ALDH1A1, RAB11FIP4, NUFIP2, GUK1, FGF1, RPL15,
RNF157, PACS1, POLDIP3, NR2C2AP, ARGLU1, DKK1, CARNMT1, NDST1, R3HDM1, KIF26A, CTTN, GET4, ACAP2, POMT2, COPZ1, STEEP1, IP6K1, TMEM120B, AGFG2, NEMP1, DPP3, SLC35F6, SASH1, MAP2, EEF2K,
MAFK, RNF217, YOD1, TMEM106B, TBC1D24, ARHGAP5, ATXN7L3, UBE2O, RPS21, ATF5, NMNAT2, ARHGAP11A, ZDHHC3, TP53INP1, RAB39A, AMOTL1, SH3BGRL2, IMPA1, HELZ, RAC1, ARL15, SPATA13, FANCA, CLPB, TRIM24,
UCK1, NONO, TAF11, PRKAB1, LDLRAD4, HMG20A, TVP23B, FOXRED2, HP1BP3, H1-0, ABRAXAS2, TOR1B, CCNI, CLDN11, CSRNP2, ITPRIP, TRIM59, EIF4B, CDC40, PLXNA1, CDK5R1, TECR, IMPACT, TRIM52, TMEM127,
TSNAX, RHOBTB3, HNRNPA2B1, RFC2, RNASEH2C, KCNA7
